Organism: Homo sapiens
Source: Enrichr library GO Biological Process 2026
Set type: genes annotated to a Gene Ontology biological process
Resource: http://www.geneontology.org/

Genes (49):
- AXIN2 (axin 2)
- BCLAF1 (BCL2 associated transcription factor 1)
- CIRBP (cold inducible RNA binding protein)
- DHX36 (DEAH-box helicase 36)
- DKC1 (dyskerin pseudouridine synthase 1)
- DND1 (DND microRNA-mediated repression inhibitor 1)
- E2F1 (E2F transcription factor 1)
- EIF4ENIF1 (eukaryotic translation initiation factor 4E nuclear import factor 1)
- ELAVL1 (ELAV like RNA binding protein 1)
- FAM76B (family with sequence similarity 76 member B)
- FBLL1 (fibrillarin like rRNA 2'-O-methyltransferase 1)
- FUS (FUS DNA/RNA binding protein)
- GDNF (glial cell derived neurotrophic factor)
- HNRNPU (heterogeneous nuclear ribonucleoprotein U)
- IGF2BP2 (insulin like growth factor 2 mRNA binding protein 2)
- IREB2 (iron responsive element binding protein 2)
- LARP1 (La ribonucleoprotein 1, translational regulator)
- MEIOC (meiosis specific with coiled-coil domain)
- METTL1 (methyltransferase 1, tRNA methylguanosine)
- METTL14 (methyltransferase 14, N6-adenosine-methyltransferase non-catalytic subunit)
- METTL3 (methyltransferase 3, N6-adenosine-methyltransferase complex catalytic subunit)
- METTL4 (methyltransferase 4, N6-adenosine)
- NAF1 (nuclear assembly factor 1 ribonucleoprotein)
- NOCT (nocturnin)
- NRDE2 (NRDE-2, necessary for RNA interference, domain containing)
- NSUN2 (NOP2/Sun RNA methyltransferase 2)
- PABPC1 (poly(A) binding protein cytoplasmic 1)
- PAIP1 (poly(A) binding protein interacting protein 1)
- PARN (poly(A)-specific ribonuclease)
- PHAX (phosphorylated adaptor for RNA export)
- PNN (pinin, desmosome associated protein)
- QKI (QKI, KH domain containing RNA binding)
- RBM24 (RNA binding motif protein 24)
- RNH1 (ribonuclease/angiogenin inhibitor 1)
- SLC11A1 (solute carrier family 11 member 1)
- SNIP1 (Smad nuclear interacting protein 1)
- SNW1 (SNW domain containing 1)
- TAF15 (TATA-box binding protein associated factor 15)
- TENT5A (terminal nucleotidyltransferase 5A)
- TENT5B (terminal nucleotidyltransferase 5B)
- TENT5C (terminal nucleotidyltransferase 5C)
- TENT5D (terminal nucleotidyltransferase 5D)
- THRAP3 (thyroid hormone receptor associated protein 3)
- TRDMT1 (tRNA aspartic acid methyltransferase 1)
- VIP (vasoactive intestinal peptide)
- YBX1 (Y-box binding protein 1)
- ZAR1 (zygote arrest 1)
- ZC3H14 (zinc finger CCCH-type containing 14)
- ZCCHC17 (zinc finger CCHC-type containing 17)

Gene set: RNA Stabilization (GO:0043489)
